Organism: Mus musculus
Source: Mouse Genome Informatics, Mammalian Phenotype annotations of single-gene genotypes

Genes whose perturbation gives this phenotype (1):
- Cdkn1c (cyclin dependent kinase inhibitor 1C): Cdkn1c<tm1Bbd>/Cdkn1c<tm1Bbd> PMID:9136926

Phenotype: absent jejunum
missing portion of the small intestine that extends from the duodenum to the ileum
Identifier: MP:0000498
Synonyms: absence of jejunum
Parent terms: is a abnormal jejunum morphology
